# CDP-diacylglycerol-inositol 3-phosphatidyltransferase activity

Organism: Bos taurus
Source: Gene Ontology annotations
Aspect: molecular function
Evidence codes: IEA electronic annotation

Catalysis of the reaction: myo-inositol + CDP-diacylglycerol = 1-phosphatidyl-1D-myo-inositol + CMP + H+.

Genes annotated directly (1):
- CDIPT (CDP-diacylglycerol--inositol 3-phosphatidyltransferase): enables, IEA

Identifier: GO:0003881
Synonyms: phosphatidylinositol synthase activity
Parent terms: is a CDP-alcohol phosphatidyltransferase activity
